Organism: Homo sapiens
Source: Harmonizome dataset GO Biological Process Annotations
Set type: biological process
Association: gene-biological process associations from curated gene annotations
Measurement: association by literature curation

Genes (21):
IGF1R ARNT CYP17A1 KDM1A DKK3 ATP1A1 STC2 BMP6 REST BMP2 IGF2 PDE8B CACNA1A TRERF1 NR3C1 FFAR3 HIF1A WNT4 POR BMP5 AKR1C3

Gene set: regulation of hormone biosynthetic process
Any process that modulates the frequency, rate or extent of the chemical reactions and pathways resulting in the formation of hormones. (Gene Ontology, GO_0046885)
Link: http://amigo.geneontology.org/amigo/term/GO:0046885
